Waardenburg syndrome type 1
Homo sapiens, Alliance of Genome Resources disease annotations

A Waardenburg syndrome characterized by autosomal dominant inheritance of congenital deafness; pigmentation anomalies of eyes, hair, and skin; and dystopia canthorum that has material basis in heterozygous mutation in the PAX3 gene on chromosome 2q36.

Identifier: DOID:0110948
Synonyms: Waardenburg's syndrome type 1; Waardenburg syndrome type I; Waardenburg syndrome with dystopia canthorum; WS1
Parent terms: is a Waardenburg syndrome
Evidence codes: IAGP association of genotype and phenotype; IEA electronic annotation

Associated genes (2):
- MITF (melanocyte inducing transcription factor): implicated via orthology, IEA based on Mitf (Mmu)
- PAX3 (paired box 3): implicated via orthology, IEA based on Pax3 (Mmu) | implicated, IAGP
